Organism: Homo sapiens
Source: MSigDB 2026.2.Hs, Human Phenotype Ontology

Members (69):
- AFF2 (ALF transcription elongation factor 2)
- BCL11A (BCL11 transcription factor A)
- GNAI1 (G protein subunit alpha i1)
- HNRNPH2 (heterogeneous nuclear ribonucleoprotein H2)
- MBD5 (methyl-CpG binding domain protein 5)
- TRAPPC9 (trafficking protein particle complex subunit 9)
- JKAMP (JNK1/MAPK8 associated membrane protein)
- CASK (calcium/calmodulin dependent serine protein kinase)
- GRIN1 (glutamate ionotropic receptor NMDA type subunit 1)
- RNU5B-1 (RNA, U5B small nuclear 1)
- DYRK1A (dual specificity tyrosine phosphorylation regulated kinase 1A)
- PDZD8 (PDZ domain containing 8)
- IQSEC2 (IQ motif and Sec7 domain ArfGEF 2)
- OCA2 (OCA2 melanosomal transmembrane protein)
- KMT5B (lysine methyltransferase 5B)
- WDR83OS (WD repeat domain 83 opposite strand)
- CNTNAP2 (contactin associated protein 2)
- MECP2 (methyl-CpG binding protein 2)
- FMR1 (fragile X messenger ribonucleoprotein 1)
- HERC2 (HECT and RLD domain containing E3 ubiquitin protein ligase 2)
- SYNGAP1 (synaptic Ras GTPase activating protein 1)
- FDXR (ferredoxin reductase)
- KICS2 (KICSTOR subunit 2)
- ASXL3 (ASXL transcriptional regulator 3)
- SMC1A (structural maintenance of chromosomes 1A)
- CIC (capicua transcriptional repressor)
- ZBTB18 (zinc finger and BTB domain containing 18)
- PRKAR1B (protein kinase cAMP-dependent type I regulatory subunit beta)
- LARP7 (La ribonucleoprotein 7, transcriptional regulator)
- MSL2 (MSL complex subunit 2)
- KCNB1 (potassium voltage-gated channel subfamily B member 1)
- GABBR2 (gamma-aminobutyric acid type B receptor subunit 2)
- GRIA2 (glutamate ionotropic receptor AMPA type subunit 2)
- PUM1 (pumilio RNA binding family member 1)
- SLC4A10 (solute carrier family 4 member 10)
- CACNA1B (calcium voltage-gated channel subunit alpha1 B)
- CCNK (cyclin K)
- NAV3 (neuron navigator 3)
- CELF2 (CUGBP Elav-like family member 2)
- KLHL20 (kelch like family member 20)
- WSB2 (WD repeat and SOCS box containing 2)
- HIVEP2 (HIVEP zinc finger 2)
- HECW2 (HECT, C2 and WW domain containing E3 ubiquitin protein ligase 2)
- CSNK2A1 (casein kinase 2 alpha 1)
- MGAT2 (alpha-1,6-mannosyl-glycoprotein 2-beta-N-acetylglucosaminyltransferase)
- CUX2 (cut like homeobox 2)
- TRAPPC6B (trafficking protein particle complex subunit 6B)
- CHD8 (chromodomain helicase DNA binding protein 8)
- H4C5 (H4 clustered histone 5)
- HDAC4 (histone deacetylase 4)
- UBE3A (ubiquitin protein ligase E3A)
- UGGT1 (UDP-glucose glycoprotein glucosyltransferase 1)
- DHX30 (DExH-box helicase 30)
- GRIN2A (glutamate ionotropic receptor NMDA type subunit 2A)
- DHPS (deoxyhypusine synthase)
- LMNB1 (lamin B1)
- TAF4 (TATA-box binding protein associated factor 4)
- NEXMIF (neurite extension and migration factor)
- VAMP2 (vesicle associated membrane protein 2)
- GRIK2 (glutamate ionotropic receptor kainate type subunit 2)
- NTNG1 (netrin G1)
- NOVA2 (NOVA alternative splicing regulator 2)
- CDKL5 (cyclin dependent kinase like 5)
- SATB1 (SATB homeobox 1)
- RNU2-2 (RNA, U2 small nuclear 2)
- AP1S2 (adaptor related protein complex 1 subunit sigma 2)
- NAA20 (N-alpha-acetyltransferase 20, NatB catalytic subunit)
- CDK19 (cyclin dependent kinase 19)
- NACC1 (nucleus accumbens associated 1)

Gene list: HP_STEREOTYPIC_UPPER_EXTREMITY_MOVEMENTS
Stereotypic upper-extremity movements. Abnormal movements of the upper extremities. []
Exact source: HP:5200018
